Relations of Homo sapiens PKHD1 in MSigDB transcription factor motif sets, through Pathway Commons

PKHD1 has its expression controlled by HNF1A; MSX1; TLX2; ZEB1.